Clyomys laticeps: curated Gene Ontology annotations
Source: UniProt-GOA
Evidence codes: ISS sequence or structural similarity

mitochondrial inner membrane (cellular component, GO:0005743)
- MT-CYB (Cytochrome b): located in, ISS
